Disease: hypogonadotropic hypogonadism 23 with or without anosmia
Species: Mus musculus
Database: Alliance of Genome Resources disease annotations
Description: A hypogonadotropic hypogonadism that has material basis in homozygous or compound heterozygous mutation in the LHB gene on chromosome 19q13.
Identifier: DOID:0090091
Synonyms: 46,XY disorder of sex development due to LHB deficiency; 46,XY disorder of sex development due to luteinizing hormone subunit beta deficiency; 46,XY DSD due to LHB deficiency; 46,XY DSD due to luteinizing hormone subunit beta deficiency; fertile eunuch syndrome; HH23
Parent terms: is a autosomal recessive disease; is a hypogonadotropic hypogonadism; is a syndrome; is a eunuchism
Evidence codes: IEA electronic annotation

Associated genes (1):
- Lhb (luteinizing hormone beta): implicated via orthology, IEA based on LHB (Hsa)
